Organism: Mus musculus
Source: miRecords validated targets

Validated targets (4):
- Pdgfb (platelet derived growth factor subunit B): PMID 18500251
- Vegfa (vascular endothelial growth factor A): PMID 18500251
- Myb (Myb proto-oncogene, transcription factor): PMID 17923094
- Cxcr4 (C-X-C motif chemokine receptor 4): PMID 22039399

microRNA: mmu-miR-150
